MSC
Homo sapiens, Harmonizome dataset JASPAR Predicted Human Transcription Factor Targets 2025

musculin. The protein encoded by this gene is a transcriptional repressor capable of binding an E-box element either as a homodimer or as a heterodimer with E2A in vitro. The encoded protein also forms heterodimers with E2A proteins in vivo. This protein is capable of inhibiting the transactivation capability of E47, an E2A protein, in mammalian cells. This gene is a downstream target of the B-cell receptor signal transduction pathway. [provided by RefSeq, Jul 2008] (NCBI Entrez Gene Database, 9242)

Link: https://ncbi.nlm.nih.gov/gene/51312
Set type: transcription factor
Association: target gene-transcription factor associations predicted using known transcription factor binding site motifs
Measurement: association by computational motif search

Genes (2500):
H3C7 KRTAP5-7 KRTAP4-12 H4C15 GRK1 KRTAP4-1 KRTAP4-11 KRTAP4-6 KRTAP4-3 KRTAP16-1 KRTAP4-8 KRTAP4-4 H2BC4 KRTAP4-2 KRTAP4-5 DUT-AS1 TBC1D3G LINC02893 KRTAP5-2 H2AC11 PCDHA6 SLC39A13-AS1 TBC1D3I PROC PTBP1
KRTAP5-4 AKR1C1 TMEM51 SEC16B FMO4 PM20D2 PYDC5 MAPRE2 ERLN GUCA1ANB-GUCA1A CABP4 RNASE7 OR10T2 CRYZ ISY1-RAB43 C1QTNF1 GC CHURC1-FNTB KRTAP1-5 ARTN CCDC141 BRDT KRTAP9-1 ANKRD37 ZBTB47
GYPE APOBEC4 SLC4A3 TANK AQP2 DGCR6L FILIP1 DNPEP RASSF3 SH3BGRL RNF144B H3C13 KRTAP29-1 CCDC166 C1QTNF4 B3GALT2 CHRM5 MSANTD1 SLA2 TYW3 ZKSCAN2 KRTAP5-11 SPATA17 TAF11L7 KCNG4
SCGB1C2 NDST4 DMD CYP4B1 RAB33B CTAGE8 VCX3B SEMG1 SLC2A7 SCN3A LINC02762 TMEM140 RNF4 XCL2 ZNF85 OR7C1 GCNT3 ARID4A H1-3 DDTL OR51E2 OR51C1 CELA3A CLIC3 SERPINA9
HEY2 KRTAP10-11 PKD2L1 SYNM CSNK2A3 UROD KRTAP1-4 EPX FARP1 LLGL1 KRTAP11-1 UGT1A1 HECTD3 FAM47A RGS8 SOX4 FBXO40 ATP5PB METAP2 RSPH9 DNAJC18 GALNT18 NDUFA1 RNF113A SP7
LDLRAD1 KRTAP4-9 MBL2 LYZL6 OR2C1 MINDY3 USP5 BCHE ALPG AFTPH TEX46 KRT39 CLCNKA GPR152 WFDC10A TVP23C-CDRT4 FKBP5 PLCXD1 TMEM154 DDO DHX34 LRRC43 UTP15 NRAS GARIN1A
FGF1 SPATA31F3 MMP12 LAYN RIPK2 EDA VWF RAMACL AGAP5 SSU72L1 AP4S1 BPNT1 SSU72L4 CABP5 PRPH2 WIPF2 ZBP1 GSDMB ADGRG1 RPL3L PLA2G2A ALPK2 METAP1 TBC1D3L NUBP2
ALPP NPIPB5 CENPS-CORT AGK DACH1 RER1 KRTAP5-1 TNIP1 CEP295NL HEPACAM2 AOC3 YPEL5 MMP26 CAPN10 OR4X1 PROM2 CRB3 RPF1 CCDC200 NAA25 RAD18 DMAP1 KRTAP13-3 BRCA2 ANKRD46
STYXL2 COL4A2 PBXIP1 SOHLH1 CLPS RNF14 MTNR1B FTSJ3 JAML IL12B GOLPH3L ZSCAN16 FAM89B FBXL15 PKIA DSPP KRT84 GSTT2 GLYATL1 CHORDC1 SYNRG RTP2 KIAA0408 SULF2 GOSR1
SRMS PTGDR2 OR52A1 ICE1 RNF133 LY86 EXTL1 IL17RB AURKAIP1 PDE4C AZIN2 POC1B-GALNT4 SP8 KPNA7 LOC100996750 SLF2 BMPR1A KRT80 FSHB NANOS3 COLEC12 CRY2 TMOD1 PDE8B ATE1
SLC18A2 ALDOB OR51G2 TMED7-TICAM2 SRFBP1 OR5B3 KRTAP9-7 HBS1L FGF12 ZP4 ADPGK B3GALT5 VAMP4 ORMDL3 NABP1 ADM5 OR11L1 HSPB2 PROP1 LMTK2 DNAH1 FGF7 JAM2 TTR ACSBG1
SEZ6L2 TACC1 TNPO1 ZNF683 RAB43 RNF13 GUCY2F FBLL1 TRIM6-TRIM34 ANXA8L1 OAZ3 MYL10 HMGN5 SMTNL2 UBA7 OR9A4 TSR2 TM4SF4 DNAH7 NTMT1 PICK1 GYPB MEFV PCK1 SULF1
PADI6 AGAP9 PTRH2 OR7A5 RANBP1 VMA21 RGL4 PRSS53 TADA2B RNF225 SPAG6 LTK CACNA1A CRTAC1 ARMH4 KLK1 KRTAP1-3 TAGLN3 CASP12 PRPF18 MPG HYLS1 ARL11 SH2B2 PHLDB1
CCKAR GDI2 STIM1 RAB18 DNAJC15 NDUFAB1 SCYGR3 KLHL31 VNN2 BDH1 TARS3 TAF13 IQCB1 P2RY13 RAB9A HSPB9 RNF138 RAB6D PLK1 SIGLECL1 SBDS PNISR PGAP1 BTBD17 KRTAP1-1
CDKN2AIP KIFC3 KIF5A SFTPA2 TBC1D3 TBC1D3B GIGYF2 SLC22A25 SLC41A2 OR2T5 OOSP4A EDN3 TRPV3 KRT85 KLHL6 LILRA6 TLR9 DOK3 DIRAS3 TELO2 PDIA2 SNRPD2 PCP4L1 SLC22A15 NANOS1
IL22RA2 SLC1A6 PIGM CEP350 STK4 WNT5A PPT2 MEF2C OR3A3 DNALI1 FCRLB SCIN IFT70B DDX5 ANKRD55 HRNR ANGPTL5 THEM5 IGFN1 LYRM9 KCNMB3 KRTAP12-2 UQCC2 CACNG1 VCL
SCYGR1 PARP15 HRCT1 UBL4A SCFD2 RNASE11 MIDEAS KCNAB1 VTCN1 SMOC2 SMIM31 ZNF475 OCSTAMP DUSP21 DHRS7C OGFRL1 ANAPC10 SCPEP1 IFNB1 RHOU PPAN-P2RY11 CRACR2A TSC1 ADORA3 AEBP2
ASB6 BAZ2A SPMIP7 PGAM4 GHRL TBCEL LINC02854 GPR25 TNFSF10 GNGT2 DAPL1 ADGRB3 NEDD9 VDR WDR97 DKK2 LRIT2 GPR6 FXYD2 PRAMEF26 TMEM248 SMARCB1 NLGN3 MPZL3 IRF7
FBN1 KCNK18 ZBTB40 AGXT RPL15 GATM AFG2B CAMKK1 BHLHE22 SAA2 SGK1 SCARB1 STX7 SUDS3 HNRNPA1L3 SCHIP1 IZUMO3 OASL KRT2 OCEL1 PERM1 LEFTY2 CROCC CDH17 CD300LD
NUGGC ZNF761 FCRL5 PLEKHF2 EPS8L1 WFDC8 SRY BUB1B-PAK6 ABHD14A INSL5 ELOA2 TAAR5 OOSP4B FAM209A SH3BP5 RAPGEFL1 CD244 RBL1 VCY KCTD11 POMZP3 DLAT OR7G1 CCDC27 PVALEF
TSPAN16 MIS12 RSPO1 RNF186 AMY1C ASMT ZBED1 DHRSX SPRTN DPEP1 SPATA22 LRTM1 CPHXL HSFX1 PLEKHA5 FOXR2 MLF1 LDB3 GMCL2 ITGB1BP2 OR9K2 LRRC28 BCL11B TAF11L2 ABI3BP
CUL4A POLR2J3 TAF11L9 TAF11L10 OR5AU1 SLC10A5 GK2 PPP2R3B OR6J1 FLNA SLC22A12 PMFBP1 UBL5 SCLT1 GBP2 PDE1A GNPDA1 LRGUK NLGN4X CCDC54 NRTN DYDC2 EFEMP1 CHRND CASC3
B4GALT3 ACOT9 ANKRD13A ALPK1 LOC107985101 CSTL1 SERPINB12 FANCC EFCAB8 ZNF80 PES1 DEFA6 AOC2 SDCBP2 ANXA5 ERMN TMEM184B CEACAM19 ALG1L2 PGAP4 MLXIPL CLYBL PDXDC1 SLC9A5 NR4A3
TCEAL6 MOCS2 GARIN6 AGA-DT SOX15 CELA3B AKAP6 NXPH4 CUL2 GABRR2 H2AC4 ZAR1L DDI2 LDHB FOLR2 OR1A2 PLCD4 CD99L2 CLEC4M KRTAP17-1 TBC1D3K TBC1D3E KRTAP9-6 ABCD3 SELENOP
TSPAN8 SLC12A6 DEFB113 TYW1 CTAGE6 LRRC4C NRIP3 AKAP11 EVI2B IGSF5 TMIGD1 KCNIP1 NAT8 RBFOX1 CYB5R5 TSPAN19 LRRIQ1 CDC42SE2 PLPP6 ASB9 PCSK1 PRELID2 ACCSL GAP43 DOCK6
STRIT1 OR52R1 H2BC1 LZTFL1 PMEPA1 SNX31 KCTD2 CTSK FAR2 AGTR2 NADK2 TPD52L1 ST3GAL4 TRRAP ALDH1A3 POLK MUSTN1 CERCAM KRT33B SACS NGLY1 RIOK2 PINX1 TBX22 SPATA31G1
TMPRSS4 CTSC DUSP13B CRYGB CEP128 SP140 MYMK ARMCX5-GPRASP2 CAPZA3 PLCZ1 KLHL36 AKR1B10 SMPDL3B RAD51AP2 IGLL1 AHNAK POLG2 TPST1 POU1F1 KLHDC4 ENTHD1 CFAP298 CFAP298-TCP10L TECPR2 CINP
OR9A2 CLDN8 POLD1 HSD11B1 MLYCD OR10A2 IL18BP CD209 CHAF1A P2RY6 KRTAP10-4 TTC9 CMBL ZNF107 PTOV1 KRTAP9-2 UPK3BL1 RPS21-DT DSCAM OR13D1 CDC20B SIGLEC8 ASB11 CD109 CYP24A1
TINAG ADH7 ANKRD20A1 ZNF559-ZNF177 SMOX BATF2 EVC2 KRTAP12-1 DCANP1 ZBTB6 ERGIC3 MPO RGS18 SEC22B IFT70A SRRM1 MVP RAB3C PABPC1L CRLF2 CSNK1A1L MNAT1 OLIG3 RETREG1 SLFN12
CD38 LMBR1L NHERF1 MRLN KRTAP13-2 EPB42 GBP5 NAIP DIAPH3 PRLR AMY1A AQP3 GCC1 FA2H GPR45 MYO7A IPO9 CAMK2A FAM25G RBM4 AP2M1 FLACC1 FREM2 SPDYC ZAN
ZPR1 EVI5 CRYBA4 ZCCHC10 NXPE1 TSPAN6 BRME1 BTNL8 BPI HAPLN1 STING1 MDH1B FASTKD2 TMEM236 TACR3 ARHGAP9 ZNF213 ACSM2B TAS2R5 FUT6 SEPTIN4 LIFR TLX1 FERMT2 NUDT7
DMPK SLC25A18 ATP2B4 STARD8 PAPLN GZMB PPARA NPRL2 USP51 CYBRD1 DRD2 IL17D CD3E ISG20 ITCH ORC4 DAAM2 KDM6B DDX59-AS1 CTCF DEPDC1B GLRX5 ZNF621 CALHM5 FAM236C
TUBA3D IRAG2 CYP2C18 DMXL1 FGL2 DIRAS2 ZSWIM8 GK3 MRGPRX4 ASIC2 DNAI1 SSUH2 TRIML1 LRRN3 GPR31 CD48 RIOX2 ADIRF SLC5A5 ADAR FAM187B SLC28A3 POMGNT1 HYPK ATP6V0B
CKAP4 COX7B2 DUSP28 HSD17B1 STEAP3 MEA1 RIMBP3 GPR52 CADPS CCL13 MED23 ENPP3 ALK RRP36 OPCML COL22A1 DCD TACR1 SYT14 MAGED4 ADAD2 INHBA RNASE1 PM20D1 STOML1
PML CTNNA2 PPP2CA SPOCK2 GNG2 NADK SEC14L3 ECM1 METTL23 TAGLN SPAG8 EPS8L3 UTP14A CD1C FCGR2C MTA1 ENPP4 TMEM82 TAC4 NUP35 AP3M1 KLK14 FAM229B FMNL2 SHD
NAP1L2 PRORP FFAR3 OR4C45 CD63 RAP1GAP LY6G6F ZNF138 DCDC2 NRGN DNAH8 CASP4 SARDH C1QA CCR5 ADAMTS13 CSH2 CSH1 POLRMT FHL2 HMGN2 ARL6IP5 EDF1 KCNIP2 EFHD2
CCDC69 CEP85L CTRB1 ITGA8 URAD UCN2 LCK BOLA2B HTATSF1 CMTM6 BRD8 TP53BP2 TOX4 DOK7 PAK4 LIMK2 NOL3 TNFSF18 ZNF878 SCGB3A2 GAD1 SMIM22 SEPTIN12 DES VTA1
KRTAP25-1 AGBL3 TERF2 MPC1L USP48 TAS2R38 CD248 ZMYND10 ZIC3 PKP1 TRIM2 KLB BEST4 MGAT4D ZCWPW2 CRISP2 GLB1L3 GPRASP2 SRGAP2 SGCA SLC6A7 IL4 CST8 SLC38A11 OR4E2
ABTB2 ASB14 NAA20 PHYHD1 VKORC1 TNFSF13 KDM1A ADCY7 DCLK2 FCN1 RAB7B MT1HL1 POLE2 RBM7 NLRP2B TCAP TMEM106C ELAC1 LTA NANOGP8 OPLAH GABRA3 ATP5MK OR51B6 ZNG1B
DBI GALE PLA2G2F RTN4 RAPGEF3 KRABD5 ZCCHC24 SYT12 DCBLD1 FAM240A RAD51B OGT LRRC23 JAKMIP3 LMLN GTF3C4 VPS54 KLHL38 ZNF74 ANO3 HERPUD2 OR2L8 PRAMEF9 CACNG5 CHD9NB
UNC45B NCKAP1L ASDURF STAC3 RIMBP2 KRTAP9-4 TOR4A SNAPC5 LVRN PDPK1 DNAJC19 HSPD1 VDAC2 PYDC1 ECI1 TEX12 HS6ST3 PSD3 CALB2 SLC39A10 KRTAP13-4 SDR42E1 ABCA13 CD163L1 ARL6IP4
MMAB ADIPOR2 CETN2 NSDHL SULT1C4 BTK RC3H1 DCDC2B PDGFRB THRSP RSAD2 NKAPL CAMK2B IL7R ARHGAP44 PRKCSH RBMY1D OR10H1 YARS2 SEC14L4 HTRA1 PLAC8 APOBR ALDH3A2 TUNAR
PRSS58 CEP164 SELENOM SNX9 DDX28 PROX2 CCN2 RERGL SEPTIN8 PTCHD3 PEX39 GADD45GIP1 PDHX EDNRA TBCCD1 CCDC83 EFEMP2 AP2B1 LGI1 CHDH TEX264 TEX47 GAL3ST1 UBQLNL USP14
ABHD16B SFTPB SSC4D TARBP1 SPINK7 TTPAL LRIF1 CAPN9 PCNX4 SLC6A12 DCUN1D4 FAM187A POLD4 MS4A10 CYTL1 OR5J2 DLGAP3 GRAP TNXB SGCB MED4 RBM20 SPAG16 LGALS9 SLC24A4
TUBAL3 MMP9 ANKRD40CL LPP GABPA MINDY4 REST BRMS1L KCNQ5 RASL11B DNAH17 GEMIN8 S100A2 KCNJ1 SS18L2 CDC42EP1 RDH13 HTN1 BORCS5 RFC5 C5AR1 CXCL10 NCAPG ELAPOR2 ERC2
VSIR OR52K1 OVGP1 TBL1XR1 ACRV1 ERVW-1 ADGRA2 GPR15LG TPSG1 SAMD7 RORA LCE6A GPR179 THEMIS SYVN1 KIF7 SERPINC1 PLEKHG7 DDI1 LRRC37A3 TPM1 RPS6KL1 FAM47E-STBD1 KRT36 ZNF92
MUC20 SEPSECS RGPD1 GPR88 LAPTM5 MORC1 RCVRN PDLIM5 GJB4 IGSF11 TEX55 GFUS MYOC DENND3 OR2A5 HSPA2 CPXM2 HMMR ROS1 NPY5R SPINK9 ZNF90 FLOT2 UPK3B LRRC30
CENPO ATP6V0D1 SLC23A1 SPDYE6 SPANXN5 ZBTB3 PAM16 SBF1 GLYATL3 CYP4X1 MRGPRE PAGE2 NPAT TSPOAP1 ST20-MTHFS MTMR9 SPATA13 MAP4K2 SPEGNB SLC36A3 CFAP70 MARCO GLT6D1 LPIN3 FRMPD2
DUSP12 QPCTL GALP GREP1 SLC8A3 TTLL10 BPIFC RNF113B PSG6 SF3B2 KCNA2 IER5L LPIN1 UGT1A3 CSF1R MMACHC NDUFB7 SMIM21 AK8 FKTN CD180 ZNF221 SPATA31E1 MXD3 CD300C
FTHL17 MYL12B CIDEA MOBP ATXN7L2 KIAA2013 F13A1 TMEM74B CLDN11 RABAC1 WIPI1 HOOK2 SGPP2 CELA1 SLC11A2 SND1 TAFAZZIN IP6K2 RNASEH2A CCDC33 PHGDH PGAM2 CAVIN2 POLGARF CYB5D2
PXDNL TSEN15 CHST6 ACAP1 FAM216B LHFPL3 USH2A REM1 CERS2 HBP1 DYNC1H1 GRID2 ZNF831 PSAT1 ACOX1 TEN1 STK24 FCAMR SPMIP5 LZTS1 NDUFA13 RBM17 HMGCS2 DEFB103A PSMD9
TSSK6 ZNF474 RABL2A A3GALT2 LMO2 SPDYE8 CD80 KRR1 FCRL6 CADPS2 PITX3 CEP63 MPZ SLCO1A2 CENPX TMEM234 LRRTM4 DHRS2 KLKB1 EOGT F7 RAB3IL1 TRPC7 ESRP1 CHAC2
TMEM106A CCDC39 HAS3 CABP7 WDR49 PKD1L3 MROH5 IL17B CHMP2A TTC24 FOLH1 IFT46 TMEM81 IFITM3 PRB4 HEATR9 TGIF1 IFI35 KCNK16 OR13C3 SULT2B1 SHOX SSU72L2 IQCK HTR3A
HEXD TMEM120B HJV CDK5R1 POLR2M SSPN ZNF782 MYADML2 USP40 PI15 SRD5A3 LRRC74B RBAK-RBAKDN SH3TC1 KRTAP20-3 ASAH2 KCNA4 CCNDBP1 SLC10A2 TIMM10 KPRP NOLC1 THBS1 NEB ZNF623
CYP4A22 P2RY14 MPP7 TEK FBXL12 SLC4A1 LAPTM4A RERE FGF16 EIF2S3 SMC6 OR2T6 RBM24 GABARAP PEX12 ATF3 BMF GJB2 RBM11 CUZD1 SPHK1 FERMT1 DNAAF3 KREMEN1 H2BC5
CYP1A2 OR5M8 SLC51B FYCO1 CMC1 CRYL1 CYB561D1 JPT2 PPP1R10 AKAP13 CSF3 CEP41 TTC23 TUBA3E LRRC14B ROPN1B CPNE1 FFAR1 LIMD2 PRRX1 RIPPLY1 PNRC2 MARCHF5 FIGN HEATR4
POU2AF1 KRTAP19-7 DR1 RNF10 TAF11L6 TAF11L3 TAF11L4 SEMG2 KRT77 ARHGAP17 SPIC SLC48A1 ANKRD66 GREM1 ZBTB10 GCC2 ACSS3 ZP2 IFI27 USF1 TRPM1 PRR22 TMEM67 PCDHB3 TPGS1
FRMD4B CPED1 NEK3 ERICH6B DNHD1 FN1 CREM CHMP4B SEMA3E CTAGE1 ACP3 PABPN1L IGSF23 DOP1A FAM13A CTAGE9 GOLGA6L7 TAF1 ERCC4 COLEC11 AK7 EIF5A2 ZPBP ZFPM2 XYLT2
CRIPTO3 BTN2A2 NUDT6 AFG2A ACMSD RPS13 NAA30 DEFB115 RAB9B KRTAP21-2 TGFBI CHUK CEACAM21 SEMA6D SLC47A2 SLC46A3 PLAAT4 SLC5A11 GPN1 CDK13 TRPS1 RPTN AEN LSMEM1 ENDOU
SMCO3 TAOK2 TAS2R42 RPL10L ZFP3 ARMCX2 FREM1 REG3G CYP1A1 MECR OR4C6 HBD HSPA14 CDNF MSANTD7 TSPY10 GSTO1 SMARCA2 ESYT3 PSG11 GBP7 CEP152 ATP13A3 SENP8 CH25H
TYRP1 CHLSN CYLC1 TAF11L8 STXBP1 NIBAN2 PLEK WDR35 PARVB SHQ1 DMTF1 HLA-DQB2 IFT43 FAM149A RLIG1 OR5P2 ZMAT3 PLAC8L1 TAFA2 CAPN11 BDNF ABCD2 CLIC1 KRT34 ELP5
CHRNG TESPA1 UBE2L3 MYBPC2 PUDP EPC2 TFDP3 PLS1 TERF1 FOXD4L4 NBEA SLC22A24 EIF2D PITX2 RABGAP1L SYMPK ALDH6A1 TNNC1 HOXC12 IFI27L2 UBLCP1 OSBPL10 MAEA RASSF8 CHODL
RDM1 NOTCH2 CD2 THOP1 CPEB4 CHGA SCUBE2 MTM1 RETNLB ZNF736 CKMT2 CYP4A11 STAM CILK1 KLHL40 PSG4 POLR1E PCSK5 ALOX12B QPCT NPIPB9 STON1-GTF2A1L TMEM9 WFS1 PPP1R26
PDYN ACP7 TMC1 DUOX2 DUOXA2 CDC42SE1 RASD1 ZNF260 ATAD3B TP53RK TRIM54 CHRNA4 SFI1 SYNGR3 MAP4K4 RNF20 H2AC6 ACACB SF3B4 PNO1 NUDT19 ITGBL1 NPSR1 STK38L TAS2R30
PRSS37 FGG CAGE1 RIOK1 OR7G3 FPGT-TNNI3K KCNE5 MPRIP PSEN1 DYRK1B NTNG2 ZNF491 SMAD3 LRFN3 TREML2 PDIA5 RARB OR4F3 IL26 ATP5MG SYNJ2 NEK1 XAF1 NPRL3 INTS6
KRT15 PELI2 RBBP8NL OGG1 MC3R RNF2 CLIP4 PPP1R36 ATF7IP2 ANK2 VAPA FASLG CFAP47 PMS1 ORMDL1 CNTN4 DOC2A CX3CR1 AKR1C3 CCL11 NDE1 MARF1 PTPRF CMTR1 MYL5
ANAPC11 ATP5ME VPS33B RNF17 OR5AC2 OR9Q1 MORF4L1 RBM28 TCN2 ZNRF1 GLRA1 XCL1 OR10P1 SLITRK5 DNM1 TM6SF1 OR11H6 HLA-DOB KIAA1143 ZDHHC5 INSC DDX17 TRIP4 PCLAF WDR3
ADRA1A F2RL2 POF1B GLI4 CCDC22 PPIH KLC3 OR2F1 CFAP107 CFAP100 H4C7 NXPE3 ZNF778 CYBB SMC5 UBE2D1 SMIM47 ZNF852 LIN9 SUN3 RETN STAM2 UBA2 FPR2 SACK1A
TGM5 DMKN PDCL2 SDF4 GLRB PPP1R9A CD160 STARD6 TMEM109 PRSS50 CCR5AS CTSV TMEM182 SLC67A2 MYCT1 PLA1A PKD1L1 NEXMIF DEK UTP20 ARMC8 FBXO39 CCT8L2 DENND6A GPA33
SLC1A1 TRIM27 CCDC14 TMCO5A CDC45 UFD1 SPAG17 BRD10 DNAJB4 MYOF PNKD BCAP29 CYTH4 SERTAD4 TFR2 PPP3R2 HSD3B2 ZNF614 SLC26A4 KRTAP9-9 CCDC169-SOHLH2 FEZF1 APOL1 SNAI2 TLK1
SPRED3 GGN PGBD1 DNAJC1 SLC14A1 PRUNE2 FAM161A CPSF3 OR8B4 PIP5K1B TAS2R40 PRR32 PFKFB1 SIL1 CUL1 H2BC18 USP53 EIF6 FSIP1 RHOH PGPEP1 TADA1 CLEC12B GALT MYH4
EEF1AKMT4-ECE2 TCF12 GIMAP1 GIMAP1-GIMAP5 CENPVL3 KIF4A ITGA2 REXO2 BCDIN3D CYP1B1 SLC20A1 STOML3 ATP6V1B1 MROH7 ACBD6 PDSS2 PHKB NHLH1 TBC1D8B SLC44A5 FAHD2A FZR1 ZNF197 KLF9 FOXJ2
CMTR2 PNLIP ALLC HEBP2 LRRC17 COL20A1 CCDC50 NDUFAF3 RUBCNL ZNF689 OR10H4 CLIC4 IRX1 EED ZBTB41 RAD54B ST7L PZP AKNA ZBED2 KRTAP23-1 OR4F15 SLC16A5 SMIM10L2B ZSCAN25
KRTAP3-1 ZRSR2 GPX7 SPART H3-7 SPATA20 HOMER2 KLHL41 LY96 ZCWPW1 DLEC1 OR4C11 ZNF419 KRTAP24-1 YTHDF2 FAM151A ADAM22 GABRP ZBTB8B MAGEB17 NEDD4 CMTM1 EVA1A FAM240B COMMD4
DEFB112 TAF11L12 PDS5B TNFRSF17 TMEM186 ETV3L SLC7A11 HIP1R GSTT2B LCE1B MUL1 FBXO3 PKNOX2 POLR3B PCDHA3 DPH1 MFAP1 HDGFL1 RASL12 KBTBD13 THSD4 LGALS3 CNTNAP5 PLPPR5 HOOK3
RASSF9 HAUS5 NCAN IZUMO1 HDAC7 TLCD4 THAP2 NBPF4 SEC13 FGD3 IQUB MTARC2 HIC2 TENM2 SLC30A10 FAM135B LCOR COL6A5 RAB32 RAB7A DEFB124 DYDC1 LHFPL5 ARF4 FGA
H2AB2 GDAP1 JMJD6 PLIN5 AKAP4 CLN8 GALNS NPY2R OBSL1 OPN3 TRMT9B OR2D2 PLSCR5 GABRG2 SLC38A1 MTERF1 RPL41 CTSB NDUFB9 MYOM1 INS-IGF2 INS HEATR1 EBNA1BP2 KLK11
KRTAP19-6 TMEM272 RNF25 LIN28B GML SLURP2 BTBD2 FUT4 PIWIL4 TATDN1 ARL14EPL NACA2 SUMO4 TLR1 TLR6 SNRNP27 LYN PIR PRR5L BTNL3 CALML3 CYP27A1 LDHA ACOX2 H2BC21
POLR1A OR5H15 ADCY10 FNDC3B GRIK5 ACKR5 SUCLG1 MYO18A MAN2C1 OTUD7B SERPINB1 RAMP1 OR5B21 YY2 TPD52 SLC5A7 SLC25A34 RAB29 ZNF530 PEF1 SLC26A11 GAPT SCML2 HCAR3 HCAR2
GPR37 SLPI TMEM86B GRIA4 GALK1 ZNF446 ZNF772 CSHL1 GH1 SMPD1 PRKCH MAFB AS3MT PTPN3 PALM2AKAP2 TMEM209 UBC ENAM CENPVL2 TMEM45A SDHD TIMM8B CD1B D2HGDH PGR
ZNF157 OR2Z1 STAMBPL1 ERG28 SMIM19 METTL5 AKAP14 SLC15A2 GGPS1 ZNF804B CDK8 CCDC89 UBE3D SYNDIG1 GOLGA8R GOLGA8O GOLGA8K TTC6 MEOX1 ITIH3 SVIP MUC16 MAN2A1 HMGCLL1 ATG7
STX18 H1-1 SLCO2B1 CPT1B KLC4 BCAR1 TMEM94 SYTL1 FRYL SRGAP2C RGPD5 SSTR2 MRPS16 MBD3L4 PREX2 TAF11L11 STX17 FRK OR10Z1 RNPEP ZNF658 CAPN6 FDPS VWC2L AGO3
PRKAR1A SLC19A1 HSD17B12 OR5L1 SLC45A3 GPAT3 HSD3B1 EDEM3 MT1G AK1 KRTAP27-1 CST4 RNF11 GALNTL6 BHMT2 KIF20A APBB1IP UNC5CL SLC27A3 BCL2L1 SPRY3 RBMXL2 TLE4 FGF17 LRP11
YPEL4 COPZ2 FCSK KTI12 PLA2G4C DBH SIRPA MIURF IL5RA ATAT1 EPSTI1 CCDC171 MYG1 CENPW MS4A2 MTPAP AKAP7 SERPINE3 EXOC1L ZNF124 ANKRD33 TAAR8 GNPNAT1 ABCB11 SPINK8
PCDHA4 TSTD1 LYPD8 NAPG YEATS2 SEZ6L ETFDH S100A10 GIMD1 NUP50 HOXA3 CCDC62 HSF2 TMEM25 SOD3 PSENEN SOS1 NRM VNN1 KIF1A TRPM8 POLR1B FAM170B CST2 P2RX1
ZBED8 H2AP OR4S2 PSAPL1 STK16 GLB1L PTPN23 SIMC1 NEUROD2 DCK PCDHB8 POLR2F PTPRU CNKSR3 CDK16 ANKRA2 WASHC2A WASHC2C FABP9 ACSF2 LDAF1 BIRC7 BPIFA1 SLC22A17 AMELY
MPHOSPH10 COX16 MCEE SYNJ2BP-COX16 CARS1 SGCG TMEM252 PARD3 DUS2 NOL12 CCPG1 PIERCE2 TEX101 TNFRSF18 LACC1 DERA PALD1 SIX4 SPPL3 LHX8 CYFIP2 SLC27A5 RNF151 DHRS7B F8A1
F8A2 COL11A2 CDK5R2 ANKRD2 CAV3 SC5D TAAR1 DGAT2 ZNF217 SLC4A4 MOSPD1 DRC9 CCDC192 ZNF790 LCN1 OXT CHRNB4 GOLGA6L4 NOA1 POLR2B GPRC6A OR1N1 FNBP1L STAC LYZL2
LRRN4CL CDK15 GAS2L1 CFAP65 JMJD8 ARSH PIN4 STMN4 RIMBP3C RABGEF1 LRRC18 MEIG1 LHX3 XIRP1 NALCN FN3KRP PGF PCED1B ENPEP MCM8 RFPL4B SLC34A3 ZNF154 PPP1R3B ISM1
MIS18BP1 CFHR3 CFHR4 MRI1 ODF4 SEMA3D FOXG1 FLT3LG KATNAL1 AIPL1 PRR15L RBP3 SDE2 ZNF223 MAGEH1 CYP17A1 WFIKKN2 ZNG1A FAM240C TRIM26 OLFML2B C1QTNF7 MRAP PLCB1 CFH
GOLGA6L9 STK39 SLN CATSPER4 DXO MMP8 FBXO10 TGFBR3L OR8H1 CKM JADE2 STPG4 DOK2 FILIP1L RAB26 NPC1L1 RUBCN PTX3 SHISA3 MAPK8 STAT3 CEP295 ANKRD22 PRAMEF1 MBD3L5
LRPAP1 LIMS2 CCL4 KRT35 TLR3 FIBP MTLN RABL3 PIGV RBM42 MYBL1 UXT CSTF2T HPDL INSM2 NUP210L ZNF70 ABCA5 PRKAA2 CCNH TEKT2 ETV4 CCDC12 GABRQ OR2B8
ARL2 ARRDC4 LGSN ZNF559 PCDH10 MTMR1 SPTBN5 FABP12 H6PD DDX11 FERMT3 ODAPH MGAM GAN OSGIN2 KDSR-DT CALN1 LRRC10B DCDC2C TRIM22 PCARE WDFY3 RGS4 AGA PYGB
PVRIG MED14 ZNF888 ADH1C IMPDH2 PSMC2 ANTXRL VPS26B FRRS1L ARHGAP10 AAR2 HOATZ FAM13C ZCCHC4 GNAI2 PRR18 KRTAP2-2 SARM1 CTNNB1 ADCY9 P2RX3 SLC22A2 DGKB TFG MAGEA11
CLEC4C FMR1NB GALNT8 NCBP2L PRAMEF11 PRAMEF6 PRAMEF4 SPRR1B OTULIN-DT DAPK2 ACSM4 GTF2E1 TDRD5 DNASE2B LILRB5 PLIN2 TIFA GCNT7 LEAP2 TRIM21 NUDT1 MRM2 CNTN6 PHF20L1 OR4A47
HAPLN2 NOTUM QTMAN SQOR ECRG4 LYZ PLCG2 BCAM SEMA6A FHIT KLF6 LMAN2 TOMM5 NOL6 OR2A42 STMP1 KRTAP9-3 METTL3 SLC60A2 NR2C2AP RAB5C PRRC2C MUCL3 HEMK2 GALNT1
CTRB2 PODN TEX44 IL33R IL18R1 CLVS1 PDGFRA POU4F1 PROSER2 CDAN1 CHST7 GOLT1B TMT1B KCNV2 SGCZ ATF7 MIA PECAM1 PRKACB SFTPD MYCBP PFKFB4 TMEM144 SPEM2 AOC1
PPP1R12A GSN MTMR7 PMEL SPATS2L FARSA TRNT1 IL19 KCTD16 YIPF5 PPP1R9B CDYL VWA5B1 ARHGAP29 STK31 GSKIP ATG2B TCEAL9 UNC13D TBP CD40 INAVA GPNMB NAV3 CLIC2
TNIP2 GATD3 OTP OR5C1 CTXN3 ZIC4 MINAR2 DEFB103B PKMYT1 SAXO4 AKAP10 OSGIN1 IGFBP2 RNF34 ZNF454 SLC9C2 UBXN11 USP17L7 MBIP PKM ZNF174 ZSCAN32 CEBPE SIDT2 P4HA2
IGFL3 SLC22A11 HFM1 PTP4A3 NANOS2 NUDT17 ANXA1 FGFBP1 CDK11A CDK11B NCR2 AIMP1 DISC1 PRMT6 ZFP69B ACP6 ABI3 HTR3C CTSL NAE1 MPZL2 KRT4 TDO2 RNF215 CLEC14A
